# Ganglioside GM1 (d18:1/23:0)

Organism: Homo sapiens
Source: Harmonizome dataset HMDB Metabolites of Enzymes
Set type: metabolite
Association: protein-metabolite associations by manual literature curation
Measurement: association by literature curation

Genes (43):
- B3GALT4 (beta-1,3-galactosyltransferase 4)
- B3GALT5 (beta-1,3-galactosyltransferase 5)
- B3GNT5 (UDP-GlcNAc:betaGal beta-1,3-N-acetylglucosaminyltransferase 5)
- CD1A (CD1a molecule)
- CD1B (CD1b molecule)
- CD1C (CD1c molecule)
- CD1D (CD1d molecule)
- CD1E (CD1e molecule)
- CPTP (ceramide-1-phosphate transfer protein)
- GBA2 (glucosylceramidase beta 2)
- GBGT1 (globoside alpha-1,3-N-acetylgalactosaminyltransferase 1 (FORS blood group))
- GLTP (glycolipid transfer protein)
- GLTPD2 (glycolipid transfer protein domain containing 2)
- GM2A (ganglioside GM2 activator)
- GPAA1 (glycosylphosphatidylinositol anchor attachment 1)
- LBP (lipopolysaccharide binding protein)
- NEU3 (neuraminidase 3)
- NPC2 (NPC intracellular cholesterol transporter 2)
- PIGA (phosphatidylinositol glycan anchor biosynthesis class A)
- PIGB (phosphatidylinositol glycan anchor biosynthesis class B)
- PIGC (phosphatidylinositol glycan anchor biosynthesis class C)
- PIGF (phosphatidylinositol glycan anchor biosynthesis class F)
- PIGG (phosphatidylinositol glycan anchor biosynthesis class G (EMM blood group))
- PIGH (phosphatidylinositol glycan anchor biosynthesis class H)
- PIGK (phosphatidylinositol glycan anchor biosynthesis class K)
- PIGL (phosphatidylinositol glycan anchor biosynthesis class L)
- PIGM (phosphatidylinositol glycan anchor biosynthesis class M)
- PIGN (phosphatidylinositol glycan anchor biosynthesis class N)
- PIGO (phosphatidylinositol glycan anchor biosynthesis class O)
- PIGP (phosphatidylinositol glycan anchor biosynthesis class P)
- PIGQ (phosphatidylinositol glycan anchor biosynthesis class Q)
- PIGS (phosphatidylinositol glycan anchor biosynthesis class S)
- PIGT (phosphatidylinositol glycan anchor biosynthesis class T)
- PIGU (phosphatidylinositol glycan anchor biosynthesis class U)
- PIGV (phosphatidylinositol glycan anchor biosynthesis class V)
- PIGW (phosphatidylinositol glycan anchor biosynthesis class W)
- PIGX (phosphatidylinositol glycan anchor biosynthesis class X)
- PIGY (phosphatidylinositol glycan anchor biosynthesis class Y)
- PIGZ (phosphatidylinositol glycan anchor biosynthesis class Z (Gwada blood group))
- PLEKHA8 (pleckstrin homology domain containing A8)
- PLEKHA8P1 (pleckstrin homology domain containing A8 pseudogene 1)
- ST3GAL5 (ST3 beta-galactoside alpha-2,3-sialyltransferase 5)
- ST8SIA1 (ST8 alpha-N-acetyl-neuraminide alpha-2,8-sialyltransferase 1)

Link: http://www.hmdb.ca/metabolites/HMDB11893
